Organism: Candidozyma auris
Source: Gene Ontology annotations
Aspect: biological process
Evidence codes: IDA direct assay; IEA electronic annotation; IMP mutant phenotype

Genes annotated directly (4):
- B9J08_001847: acts upstream of or within, IEA
- CJI97_005027: acts upstream of or within, IEA
- ERG3 (C-5 sterol desaturase): acts upstream of or within, IDA PMID:34516249
- ERG6 (sterol 24-C-methyltransferase): acts upstream of or within, IMP PMID:34915074

GO term: ergosterol biosynthetic process
The chemical reactions and pathways resulting in the formation of ergosterol, (22E)-ergosta-5,7,22-trien-3-beta-ol, a sterol found in ergot, yeast and moulds.
Identifier: GO:0006696
Synonyms: ergosterol anabolism; ergosterol biosynthesis; ergosterol formation; ergosterol synthesis
Parent terms: is a ergosterol metabolic process; is a sterol biosynthetic process; is a phytosteroid biosynthetic process; is a secondary alcohol biosynthetic process
